Organism: Homo sapiens
Source: Enrichr library Rummagene kinases
Set type: gene sets mined from supplementary tables of open-access papers
Resource: https://rummagene.com/

Genes (169):
AASS, ABCA5, ABCA6, ABHD3, ABTB2, ACTA1, ADARB2, ADGRF5, AFF3, AGFG2, ALDH1L2, ALDH6A1, ANKS1A, APBA1, APP, ARHGEF7, ARL15, ASTN1, ATOSA, ATP10A, ATP10D, BACH2, BICC1, BMP2, CARMIL1,
CAT, CCN2, CCND3, CERS6, CFAP70, CHST10, CLMN, CPEB3, CSAD, CTDSPL, DENND1A, DENND3, DIP2C, DNAI4, DOCK9, DOK6, EFHD1, EGFR, ELOVL5, EPHA4, ERC1, EVA1C, EZR, FAM117B, FAM20C,
FBXO32, FHL1, FILIP1, FKBP5, FLT1, FNBP1L, FOXN3, FOXO1, FOXO3, FRAS1, GABRB3, GHR, GNAL, GNB5, GPCPD1, GPM6B, GRM8, GSAP, ICA1L, IGF1R, IL1RAPL2, INSR, IP6K2, IQSEC1, IRAK3,
ITGA10, ITGA4, ITIH5, JMY, KALRN, KAT2B, KCNAB1, KCNB1, KCNQ3, KDM3A, KLF12, KREMEN1, LAMA2, LARGE1, LDLRAD4, MB, MERTK, MOB3B, MTSS1, MYL2, NCALD, NCKIPSD, NCOA3, NDUFAF6, NFASC,
NFIA, NHSL1, NMT2, NPAS2, NPAS3, NPPA, NPPB, NRK, PARD3B, PDLIM1, PID1, PIGZ, PIP4K2A, PLD5, PLOD1, PLXDC2, PNPLA7, PPM1H, PRICKLE2, PTGDR2, PTPN13, PTPN14, PWWP3B, RAB8B, RADIL,
RAPGEF2, RAPGEF5, RARB, RASAL2, RCAN2, REPS2, RFTN2, RGS7BP, RIMKLB, RNF115, ROR1, RPS6KA2, RRAS2, RREB1, SAMHD1, SCN7A, SIL1, SLC12A2, SLC1A3, SLC44A1, SPATA6, SPSB1, SRGAP1, SSBP3, STOX2,
TFDP2, TIPARP, TMEM50B, TMEM51, TMEM74B, TMTC1, TNFRSF21, TNNC1, TOX2, TPM1, TSC22D3, TUB, UPP2, WBP2, XPR1, YPEL1, ZBTB16, ZFAND5, ZNF704

Set: PMC9528698-NIHMS1835045-supplement-Supp Table 28 6.xlsx-TTN control-Gene TTN
Study: PMC9528698
